Organism: Candida albicans SC5314
Source: Gene Ontology annotations
Aspect: biological process
Evidence codes: IEA electronic annotation

Genes annotated directly (2):
- CAALFM_C207360WA (RNA methyltransferase): acts upstream of or within, IEA
- CGT1 (mRNA guanylyltransferase): acts upstream of or within, IEA

Further genes annotated to more specific terms (2):
ABD1, CET1

GO term: 7-methylguanosine RNA capping
The sequence of enzymatic reactions by which the RNA 5' cap structure, an inverted 7-methylguanosine linked via a 5'-5' triphosphate bridge (m7G(5')ppp(5')X) to the first transcribed residue, is added to a nascent transcript. Additional methylation can occur on the ribose sugars of the first and second nucleotides adjacent to the m7G nRNA cap. These methylations are often referred to as N6,2'-O-dimethyladenosine (m6,2A) and N6,2'-O-dimethylguanosine (m6,2G), respectively.
Identifier: GO:0009452
Synonyms: m(7)G RNA capping
Parent terms: is a RNA capping
Child terms with annotated genes: 7-methylguanosine mRNA capping (3)
